Disease: Baller-Gerold syndrome
Species: Drosophila melanogaster
Database: Alliance of Genome Resources disease annotations
Description: A synostosis characterized by coronal craniosynostosis, short stature, and aplasia or hypoplasia of the radial bone.
Identifier: DOID:0050654
Synonyms: BGS; craniosynostosis-radial aplasia syndrome; craniosynostosis with radial defects
Parent terms: is a syndrome; is a craniosynostosis
Evidence codes: IEA electronic annotation

Associated genes (1):
- RecQ4 (RecQ4 helicase): implicated via orthology, IEA based on RECQL4 (Hsa), Recql4 (Mmu)
